KCNJ5 (Homo sapiens): relations recorded in curated interaction databases

KCNJ5 interacts with ADRB2 (IntAct/BioGRID) [PMID 12297500, 28298427]; ATG7 (IntAct/BioGRID) [PMID 28514442, 33961781]; DRD2 (BioGRID) [PMID 12297500]; DRD4 (BioGRID) [PMID 12297500]; ERI3 (IntAct/BioGRID) [PMID 28514442, 33961781]; GNB1L (IntAct/BioGRID) [PMID 28514442, 33961781]; GNB2 (IntAct/BioGRID) [PMID 28514442]; GNB4 (IntAct/BioGRID) [PMID 28514442]; KCNJ15 (IntAct/BioGRID) [PMID 32296183]; KCNJ18 (BioGRID) [PMID 33961781]; KCNJ3 (IntAct/BioGRID/HPRD) [PMID 9108307, 11741896, 12297500, 28514442, 33961781]; KCNJ6 (HPRD) [PMID 12297500]; KCNJ9 (HPRD) [PMID 12297500]; LANCL2 (IntAct/BioGRID) [PMID 28514442, 33961781]; LONRF1 (IntAct/BioGRID) [PMID 28514442, 33961781]; MTMR6 (IntAct/BioGRID) [PMID 28514442, 33961781]; NUP35 (IntAct/BioGRID) [PMID 28514442, 33961781]; PKP4 (IntAct/BioGRID) [PMID 28514442, 33961781]; PLCG1 (IntAct/BioGRID) [PMID 28514442, 33961781]; PRIM1 (BioGRID) [PMID 33961781]; PRMT5 (BioGRID) [PMID 10734105]; WDR45B (IntAct/BioGRID) [PMID 28514442, 33961781].
KCNJ5 is in a complex with KCNJ3 (IntAct) [PMID 9478984, 9765280, 14681455].